# immunodeficiency 64

Organism: Saccharomyces cerevisiae S288C
Source: Alliance of Genome Resources disease annotations
Evidence codes: IEA electronic annotation

A T cell, B cell, and NK cell deficiency characterized by variably decreased numbers of T cells, lesser deficiencies of B and NK cells, decreased phosphorylation of the extracellular-signal-regulated serine kinase ERK in T and B cells, and onset in early childhood of recurrent bacterial, viral, and fungal infections that has material basis in homozygous or compound heterozygous mutation in the RASGRP1 gene on chromosome 15q14.

Associated genes (1):
- LTE1 (mitotic regulator LTE1): implicated via orthology, IEA based on RASGRP1 (Hsa)

Identifier: DOID:0111980
Synonyms: IMD64; immunodeficiency-64 with lymphoproliferation; RASGRP1-RELATED CONDITION
Parent terms: is a autosomal recessive disease; is a T cell, B cell, and NK cell deficiency
